Organism: Mus musculus
Source: MSigDB 2026.2.Mm, GO molecular function

Members (208):
P4ha3, Nfu1, Ogfod2, Cyp1a2, Cyp2a22, Iscu, Cyp2c70, Cyp4f13, Cyp11a1, Fbxl5, Cyp26b1, Ftmt, Acp5, Kdm3a, Fth1, Cyp11b2, Dnajc24, Cyp3a59, Ethe1, Ltf, P4ha2, Th, Tet1, Cyp2c67, Cyp1b1,
Dpyd, Fthl17f, Cyp4a12b, Hpd, Cyp2j8, Cyp2c65, Cyp2d11, Cyp2w1, Fthl17c, Cyp2b23, Lcn2, Cyp2j6, Cyp2j7, Cyp4f14, Cyp2c38, Msmo1, Trf, Egln3, Cyp2c54, Cyp27b1, Cyp4a12a, Cyp2c29, Phf8, Cyp26c1, Cyp2g1,
Meltf, Cyp4f16, Cyp2c40, Faxdc2, Cyp39a1, Scd1, Cyp4x1, Cyp3a25, Scd2, Scd3, Plod2, Tet2, Cyp2d26, Cyp3a11, Cyp2a12, P4htm, Cyp2j9, Cyp4a32, Cyp2s1, Cyp3a41a, Adi1, Abce1, Egln1, Ptgis, Cyp2c68,
Dohh, Isca2, Aco2, Cyp4f17, Cyp2d40, Cyp7b1, Cyp2c23, Cyp3a13, Cyp2t4, Haao, Cyp2d22, Cyp2b10, Xdh, Fech, Alkbh8, Cyp4f40, Cyp7a1, Fthl17b, Cyp2c66, Cyp2d34, Cyp2j11, Aox3, Cyp4f37, Cyp4a31, Miox,
Tbxas1, P3h1, Phyh, Cyp4b1, Fthl17a, Ftdc2, Cyp4f18, Tph2, Alox12, Bbox1, Alkbh1, Cyp1a1, P3h2, Cyp4a29, Kdm7a, Cyp2b13, Ciapin1, Fto, Ado, Cyp2b19, Cyp4f15, Cyp3a16, P3h3, Cyp4a14, Riox1,
Cyp2c55, Cyp2a5, Cyp20a1, Ppef2, Ftl1, Egln2, Cyp2c69, Cyp8b1, Jmjd6, Ftdc1, Cyp2d9, Aox2, Nt5e, Cyp3a57, Cisd1, Scd4, Alkbh2, Cyp2j12, Cyp19a1, Cyp2c50, Cyp4a30b, Dph3, Hba-a1, Alox8, Hif1an,
Urod, Fxn, Cyp2e1, Slc11a2, Cdo1, Cyp11b1, Alox5, Aox4, Fthl17e, Aox1, Rplp2, Ppp1ca, Phf2, Cyp2u1, Cyp2a4, Tph1, Cyp2ab1, Cyp4f39, Cyp2d12, Cyp46a1, Alox15, Ogfod3, Cyp4a10, Calr, Cyp2r1,
Cyp2f2, Alkbh3, P4ha1, Cyp2j13, Cyp2j5, Plod1, Cyp2b9, Ch25h, Cygb, Alox12e, Agmo, Cyp2c39, Cyp51, Cyp26a1, Cyp27a1, Pah, Cyp17a1, Ogfod1, Snca, Tyw5, Ppef1, Cyp4v3, Hba-x, Cyp21a1, Cyp24a1,
Aloxe3, Rrm2, Plod3, Cyp2d10, Cyp2c37, Alox12b, Sc5d, Cyp3a44

Gene list: GOMF_IRON_ION_BINDING
iron ion binding
Exact source: GO:0005506
